Organism: Saccharomyces cerevisiae S288C
Source: Saccharomyces Genome Database phenotype annotations

Genes whose perturbation gives this phenotype (5):
- CHL1 (DNA helicase): reduction of function, systematic mutation set PMID:34663920
- CST26 (putative acyltransferase): null, large-scale survey PMID:10407277
- MCD4 (mannose-ethanolamine phosphotransferase MCD4): conditional, classical genetics PMID:11922108
- RPA43 (DNA-directed RNA polymerase I subunit RPA43): reduction of function, systematic mutation set PMID:34663920
- SPO21 (Spo21p): null, large-scale survey PMID:10407277

Phenotype: resistance to chemicals: increased (copper(II) sulfate)
Parent terms: is a resistance to chemicals: increased
